ALB (Homo sapiens): relations recorded in curated interaction databases

ALB interacts with ACADVL (IntAct/HPRD) [PMID 16212417, 18337751]; ACE2 (IntAct/BioGRID) [PMID 10969042, 36057605]; ACTB (HPRD) [PMID 16212417]; ACTG1 (HPRD) [PMID 16212417]; ACTG2 (HPRD) [PMID 16212417]; ACTN4 (HPRD) [PMID 16212417]; ADAMTS18 (IntAct/BioGRID) [PMID 28514442, 33961781]; ADGRG2 (HPRD) [PMID 15174051]; ADRA1B (IntAct/BioGRID/HPRD) [PMID 15174051]; AGA (IntAct/BioGRID/HPRD) [PMID 15174051]; AGPAT1 (BioGRID) [PMID 33961781]; AHSG (IntAct/BioGRID/HPRD) [PMID 15174051]; AMBP (BioGRID/HPRD) [PMID 9183005]; AMPD3 (IntAct/BioGRID/HPRD) [PMID 15174051]; ANP32B (HPRD) [PMID 16212417]; AP1G2 (BioGRID) [PMID 33961781]; AP1M1 (IntAct/BioGRID/HPRD) [PMID 15174051]; AP4E1 (IntAct/BioGRID/HPRD) [PMID 15174051]; APC2 (HPRD) [PMID 16212417]; APOA1 (IntAct/BioGRID/HPRD) [PMID 15174051]; APOA2 (IntAct/BioGRID/HPRD) [PMID 15174051]; APOA4 (IntAct/BioGRID/HPRD) [PMID 15174051]; APOC1 (IntAct/BioGRID/HPRD) [PMID 15174051]; APOC2 (IntAct/BioGRID/HPRD) [PMID 15174051]; APOC3 (IntAct/BioGRID/HPRD) [PMID 15174051].
ALB interacts with APOE (IntAct/BioGRID/HPRD) [PMID 8063017, 15174051]; APP (BioGRID) [PMID 21832049, 22528093]; ARHGAP24 (BioGRID) [PMID 36168627]; ARIH2 (BioGRID) [PMID 31253590]; ASXL1 (BioGRID) [PMID 36180891]; ASXL2 (BioGRID) [PMID 36180891]; ASXL3 (BioGRID) [PMID 36180891]; ATF1 (BioGRID) [PMID 25192599]; ATG16L1 (BioGRID) [PMID 30196744]; ATM (IntAct/BioGRID/HPRD) [PMID 15174051]; BBC3 (IntAct/BioGRID/HPRD) [PMID 15174051]; BCAR1 (IntAct) [PMID 28007913]; BECN1 (IntAct) [PMID 22028648]; BTRC (BioGRID) [PMID 36199071]; C1QBP (HPRD) [PMID 16212417]; C1QTNF6 (IntAct) [PMID 32041782]; C4A (IntAct/BioGRID) [PMID 15174051]; CA8 (IntAct/BioGRID) [PMID 26186194, 28514442, 33961781]; CABLES1 (IntAct/BioGRID/HPRD) [PMID 15174051]; CACNA1I (IntAct/BioGRID) [PMID 15174051]; CAMTA1 (IntAct/BioGRID/HPRD) [PMID 15174051]; CAPZA1 (HPRD) [PMID 16212417]; CAPZA2 (HPRD) [PMID 16212417]; CCAT1 (BioGRID) [PMID 34431227]; CCDC6 (BioGRID) [PMID 35384245].
ALB interacts with CCDC8 (BioGRID) [PMID 24711643]; CCDC82 (IntAct/BioGRID) [PMID 28514442, 33961781]; CCNA2 (BioGRID) [PMID 33961781]; CCNF (BioGRID) [PMID 33729478]; CCR1 (BioGRID) [PMID 33961781]; CDC45 (IntAct/BioGRID/HPRD) [PMID 15174051]; CDC73 (BioGRID) [PMID 27462432]; CDCP1 (IntAct/BioGRID/HPRD) [PMID 15174051]; CDH1 (HPRD) [PMID 16212417]; CDK1 (IntAct) [PMID 18337751]; CEP44 (IntAct/BioGRID/HPRD) [PMID 15174051]; CFB (IntAct/BioGRID/HPRD) [PMID 15174051]; CFD (IntAct/BioGRID/HPRD) [PMID 15174051]; CFH (IntAct/BioGRID/HPRD) [PMID 15174051, 21979047]; CFHR4 (IntAct) [PMID 19084272]; CFI (IntAct) [PMID 21979047]; CFTR (IntAct) [PMID 36012204]; CHD3 (BioGRID) [PMID 28977666]; CHD4 (BioGRID) [PMID 28977666]; CHKB (IntAct/BioGRID/HPRD) [PMID 15174051]; CIC (BioGRID) [PMID 29844126]; CIDEA (BioGRID) [PMID 33961781]; CIR1 (BioGRID) [PMID 33961781]; CIT (BioGRID) [PMID 31586073]; CLCA2 (IntAct/BioGRID/HPRD) [PMID 15174051].
ALB interacts with CNOT1 (IntAct/BioGRID/HPRD) [PMID 15174051]; COLEC11 (IntAct) [PMID 24174618, 32041782]; CPS1 (BioGRID) [PMID 27425868]; CRB1 (IntAct/BioGRID/HPRD) [PMID 15174051]; CROT (IntAct/BioGRID/HPRD) [PMID 15174051]; CRP (IntAct) [PMID 19084272, 21037097, 21979047]; CRYAA (HPRD) [PMID 9618718]; CRYAB (BioGRID) [PMID 21357544]; CST3 (IntAct/BioGRID/HPRD) [PMID 15174051]; CTBP1 (IntAct) [PMID 35016035]; CTNNA1 (HPRD) [PMID 16212417]; CTNNB1 (HPRD) [PMID 16212417]; CTSL (IntAct/BioGRID/HPRD) [PMID 15174051]; CUBN (HPRD) [PMID 10811843]; CUL3 (BioGRID) [PMID 35563538]; CYLD (BioGRID) [PMID 27591049, 31067453]; DCC (IntAct/BioGRID) [PMID 15174051]; DCD (IntAct/BioGRID/HPRD) [PMID 15174051]; DDB1 (IntAct/BioGRID) [PMID 15174051]; DDHD2 (BioGRID) [PMID 33961781]; DDRGK1 (BioGRID) [PMID 32807901]; DDX24 (BioGRID) [PMID 35864588]; DDX31 (IntAct/BioGRID) [PMID 28514442, 33961781]; DDX39B (BioGRID) [PMID 32989256]; DDX3X (BioGRID) [PMID 34445801].
ALB interacts with DENR (IntAct) [PMID 18337751]; DERL1 (IntAct/BioGRID/HPRD) [PMID 15174051]; DGKG (IntAct/BioGRID/HPRD) [PMID 15174051]; DICER1 (IntAct/BioGRID/HPRD) [PMID 15174051]; DMD (IntAct/BioGRID/HPRD) [PMID 15174051]; DMWD (IntAct/BioGRID) [PMID 19615732]; E2F3 (IntAct) [PMID 22157815]; EEF2K (IntAct/BioGRID) [PMID 18337751]; EGFL8 (BioGRID) [PMID 33961781]; EIF3F (BioGRID) [PMID 31527668]; EIF4A3 (IntAct) [PMID 18337751]; EIF4B (BioGRID) [PMID 29228324]; ELANE (BioGRID) [PMID 31536960]; ESR1 (BioGRID) [PMID 33731348]; ETF1 (IntAct/BioGRID) [PMID 15174051]; EXOC6 (IntAct/BioGRID) [PMID 15174051]; EZH2 (BioGRID) [PMID 36517590]; F13B (IntAct) [PMID 31159152]; F2 (IntAct/BioGRID/HPRD) [PMID 15174051]; F7 (IntAct/BioGRID/HPRD) [PMID 15174051]; FAM20C (IntAct/BioGRID) [PMID 22582013, 32149426]; FBLN7 (BioGRID) [PMID 33961781]; FBP1 (BioGRID) [PMID 32041737]; FBXO25 (BioGRID) [PMID 20473970]; FBXO43 (BioGRID) [PMID 34645483].
ALB interacts with FBXO6 (BioGRID) [PMID 32409323]; FBXW7 (BioGRID) [PMID 29408378]; FCGRT (IntAct/DIP/BioGRID/HPRD) [PMID 12566415, 18272495]; FCN2 (IntAct) [PMID 27141819, 34290717]; FCN3 (IntAct) [PMID 22854970]; FGA (IntAct/BioGRID/HPRD) [PMID 15174051]; FGD5 (BioGRID) [PMID 33762435]; FGFR4 (IntAct/BioGRID) [PMID 35384245]; FHIP1A (IntAct) [PMID 34882091]; FHIP2A (IntAct) [PMID 34882091]; FHIP2B (IntAct) [PMID 34882091]; FN1 (IntAct/BioGRID/HPRD) [PMID 15174051]; FOXA3 (IntAct/BioGRID) [PMID 25609649]; FOXJ3 (IntAct/BioGRID) [PMID 25609649]; FOXN3 (BioGRID) [PMID 33961781]; FOXP3 (IntAct/BioGRID) [PMID 25609649]; FUS (BioGRID) [PMID 25192599]; GABARAP (IntAct) [PMID 20562859]; GABARAPL1 (IntAct) [PMID 20562859]; GABARAPL2 (IntAct) [PMID 20562859]; GABBR1 (IntAct/BioGRID/HPRD) [PMID 15174051]; GAR1 (IntAct/BioGRID) [PMID 26496610]; GARIN5B (IntAct/BioGRID/HPRD) [PMID 15174051]; GCN1 (IntAct/BioGRID/HPRD) [PMID 15174051]; GDPD1 (IntAct/BioGRID) [PMID 26186194, 28514442, 33961781].
ALB interacts with GFAP (IntAct/BioGRID/HPRD) [PMID 15174051]; GJB5 (BioGRID) [PMID 33961781]; GJC2 (IntAct/BioGRID/HPRD) [PMID 15174051]; GNG8 (BioGRID) [PMID 33961781]; GOT1 (BioGRID) [PMID 33961781]; GRAP2 (IntAct/BioGRID/HPRD) [PMID 15174051]; GSK3B (BioGRID) [PMID 30711629]; GSN (IntAct/BioGRID/HPRD) [PMID 15174051]; HBA1 (IntAct/BioGRID) [PMID 15174051]; HBA2 (IntAct/BioGRID) [PMID 15174051]; HDAC2 (BioGRID) [PMID 30737378]; HDAC6 (BioGRID) [PMID 35676659]; HDAC9 (BioGRID) [PMID 33961781]; HNF1A (BIND/HPRD) [PMID 2460858, 14988562]; HNRNPA1 (BioGRID) [PMID 25324306]; HOOK2 (IntAct) [PMID 34882091]; HP (IntAct/BioGRID/HPRD) [PMID 15174051]; HPX (IntAct/BioGRID/HPRD) [PMID 15174051]; HSF1 (BioGRID) [PMID 36339263]; HSP90AA1 (HPRD) [PMID 16212417]; HSPA1A (HPRD) [PMID 16212417]; HSPA1B (HPRD) [PMID 16212417]; HSPA5 (HPRD) [PMID 16212417]; HSPA8 (IntAct/BioGRID) [PMID 28514442, 33961781]; HSPA9 (HPRD) [PMID 16212417].
ALB interacts with HSPB1 (BioGRID) [PMID 31536960]; HSPD1 (HPRD) [PMID 16212417]; IGDCC4 (IntAct/BioGRID/HPRD) [PMID 15174051]; IGHA1 (IntAct) [PMID 15174051]; IGHG1 (IntAct/HPRD) [PMID 15174051]; IGHG2 (IntAct) [PMID 15174051]; IGKC (IntAct/HPRD) [PMID 15174051]; IGKV2D-40 (IntAct) [PMID 15174051]; IGL (BioGRID) [PMID 15174051]; IKZF1 (BioGRID) [PMID 35583604]; IKZF3 (BioGRID) [PMID 35583604]; IMMT (IntAct/BioGRID) [PMID 21900206]; IQCB1 (IntAct/BioGRID) [PMID 21565611]; ITGA2 (IntAct/BioGRID/HPRD) [PMID 15174051]; ITGB5 (IntAct/BioGRID/HPRD) [PMID 15174051]; ITIH1 (IntAct/BioGRID/HPRD) [PMID 15174051]; ITLN2 (BioGRID) [PMID 33961781]; JARID2 (IntAct/BioGRID/HPRD) [PMID 15174051]; KAT6A (BioGRID) [PMID 36180891]; KCNMA1 (IntAct/BioGRID/HPRD) [PMID 15174051]; KCTD17 (IntAct) [PMID 32814053]; KIAA0232 (IntAct/BioGRID) [PMID 15174051]; KIF14 (BioGRID) [PMID 31586073]; KIF20A (BioGRID) [PMID 31586073]; KIF23 (BioGRID) [PMID 31586073].
ALB interacts with KLHL28 (BioGRID) [PMID 33961781]; KLK10 (BioGRID) [PMID 33961781]; KLK3 (IntAct/BioGRID/HPRD) [PMID 15174051]; KRT1 (IntAct/BioGRID/HPRD) [PMID 15174051, 16212417]; KRT10 (IntAct/BioGRID/HPRD) [PMID 15174051]; KRT13 (IntAct/BioGRID/HPRD) [PMID 15174051]; KRT14 (IntAct/BioGRID/HPRD) [PMID 15174051]; KRT16 (IntAct/BioGRID/HPRD) [PMID 15174051]; KRT17 (BioGRID) [PMID 29859926]; KRT18 (HPRD) [PMID 16212417]; KRT5 (IntAct/BioGRID/HPRD) [PMID 15174051]; KRT6A (IntAct/BioGRID/HPRD) [PMID 15174051]; KRT6B (IntAct/BioGRID/HPRD) [PMID 15174051]; KRT72 (HPRD) [PMID 15174051]; KRT8 (HPRD) [PMID 16212417]; KRT9 (IntAct/BioGRID/HPRD) [PMID 15174051, 16212417]; LAMTOR5 (BioGRID) [PMID 23241634]; LAT (IntAct/BioGRID/HPRD) [PMID 15174051]; LATS1 (BioGRID) [PMID 35941108]; LDB3 (IntAct/BioGRID/HPRD) [PMID 15174051]; LINC00624 (BioGRID) [PMID 36252997]; LMNA (HPRD) [PMID 16212417]; LOXL2 (BioGRID) [PMID 31409639]; LRP2 (BioGRID/HPRD) [PMID 8898021, 11158855]; LRP8 (IntAct/BioGRID) [PMID 26496610].
ALB interacts with LRRK2 (IntAct) [PMID 31046837]; LUC7L2 (IntAct/BioGRID/HPRD) [PMID 16169070]; MAGEA3 (BioGRID) [PMID 31267705]; MAP1LC3A (IntAct) [PMID 20562859]; MAP1LC3B (IntAct) [PMID 20562859]; MAPK6 (IntAct/BioGRID) [PMID 28514442, 33961781]; MAPT (IntAct) [PMID 35063084]; MASP1 (IntAct) [PMID 22854970]; MASP2 (IntAct) [PMID 22854970]; MATN2 (BioGRID) [PMID 33961781]; MBNL1 (BioGRID) [PMID 33961781]; MCM5 (HPRD) [PMID 16212417]; MDM2 (BioGRID) [PMID 24278348]; MDM4 (BioGRID) [PMID 24278348]; MED20 (IntAct/BioGRID) [PMID 25281560]; MED4 (IntAct/BioGRID) [PMID 25281560]; MERTK (IntAct/BioGRID) [PMID 35384245]; METAP2 (IntAct) [PMID 18337751]; METTL14 (IntAct/BioGRID) [PMID 29507755]; METTL3 (IntAct/BioGRID) [PMID 29507755]; MIA2 (IntAct/BioGRID/HPRD) [PMID 15174051]; MICU3 (BioGRID) [PMID 33961781]; MPO (BioGRID) [PMID 31536960]; MYC (BioGRID) [PMID 35013218]; MYCN (BioGRID) [PMID 35013218].
ALB interacts with MYL4 (IntAct/BioGRID/HPRD) [PMID 15174051]; MYLK3 (IntAct/BioGRID) [PMID 15174051]; NCOA3 (IntAct/BioGRID/HPRD) [PMID 15174051]; NDN (BioGRID) [PMID 32529326]; NIPSNAP2 (HPRD) [PMID 16212417]; NLRC4 (IntAct/BioGRID/HPRD) [PMID 15174051]; NMRAL1 (BioGRID) [PMID 31796584]; NPHS1 (IntAct/BioGRID/HPRD) [PMID 15174051]; NR2C2 (BioGRID) [PMID 30463901]; NR5A2 (BioGRID/HPRD) [PMID 15604093]; OBSL1 (IntAct/BioGRID/HPRD) [PMID 15174051]; OR2L13 (BioGRID) [PMID 33961781]; OR2T6 (IntAct/BioGRID/HPRD) [PMID 15174051]; OR3A2 (IntAct/BioGRID/HPRD) [PMID 15174051]; OR8D2 (IntAct/BioGRID/HPRD) [PMID 15174051]; ORM1 (HPRD) [PMID 3795040]; OTUD7B (IntAct) [PMID 32814053]; P2RX6 (BioGRID) [PMID 33961781]; PA2G4 (IntAct) [PMID 18337751]; PALB2 (IntAct/BioGRID/HPRD) [PMID 15174051]; PAN2 (BioGRID) [PMID 23398456]; PCDH1 (IntAct/BioGRID/HPRD) [PMID 15174051]; PCED1B (IntAct/HPRD) [PMID 15174051]; PCM1 (BioGRID) [PMID 35384245]; PDE4B (IntAct/BioGRID/HPRD) [PMID 15174051].
ALB interacts with PDE6D (BioGRID) [PMID 33961781]; PDS5A (BioGRID) [PMID 31010829]; PDZRN4 (IntAct/BioGRID/HPRD) [PMID 15174051]; PEG3 (IntAct/BioGRID/HPRD) [PMID 15174051]; PF4V1 (IntAct/BioGRID/HPRD) [PMID 15174051]; PFDN1 (IntAct/BioGRID) [PMID 21900206]; PHC3 (IntAct/BioGRID) [PMID 15174051]; PHF11 (BioGRID) [PMID 33961781]; PHGDH (BioGRID) [PMID 36147463]; PINK1 (BioGRID) [PMID 31300519]; PINX1 (BioGRID) [PMID 26186194, 33961781]; PIPOX (HPRD) [PMID 16212417]; PLA2G4F (IntAct/BioGRID/HPRD) [PMID 15174051]; PLAG1 (IntAct/BioGRID/HPRD) [PMID 15174051]; PLEKHA4 (BioGRID) [PMID 31091453]; POLR2E (HPRD) [PMID 16212417]; PON1 (HPRD) [PMID 6324579]; POU6F2 (HPRD) [PMID 15174051]; PPARA (IntAct) [PMID 32814053]; PPBP (IntAct/BioGRID/HPRD) [PMID 15174051]; PPP2R2B (IntAct/BioGRID) [PMID 19156129, 33961781]; PPP2R5A (BioGRID) [PMID 15174051]; PPP2R5B (BioGRID) [PMID 15174051]; PRB3 (BioGRID) [PMID 4062880]; PRG4 (HPRD) [PMID 15174051].
ALB interacts with PRKD2 (BioGRID) [PMID 30652415]; PRKN (BioGRID) [PMID 24244333, 32929329, 35256949, 35509820]; PRKX (BioGRID) [PMID 33961781]; PRMT1 (BioGRID) [PMID 34728620]; PRSS1 (IntAct/BioGRID) [PMID 15174051]; PRSS3 (IntAct/BioGRID/HPRD) [PMID 15174051]; PRSS3P2 (IntAct/BioGRID) [PMID 15174051]; PSMA3 (BioGRID) [PMID 22079093]; PSMD10 (BioGRID) [PMID 15174051]; PSMD14 (BioGRID) [PMID 30745168]; PSMD4 (BioGRID) [PMID 12601813]; PTDSS1 (BioGRID) [PMID 33961781]; PTPRD (BioGRID) [PMID 15174051]; QTRT2 (IntAct/BioGRID/HPRD) [PMID 15174051]; RALBP1 (IntAct/BioGRID) [PMID 28514442]; RANBP2 (IntAct/BioGRID/HPRD) [PMID 15174051]; RANBP3 (IntAct/BioGRID/HPRD) [PMID 15174051]; RBBP4 (IntAct) [PMID 32814053]; RBP4 (HPRD) [PMID 571335]; RC3H1 (BioGRID) [PMID 26170170]; RESF1 (IntAct/HPRD) [PMID 15174051]; RET (IntAct/BioGRID) [PMID 35384245]; RHBDD1 (BioGRID) [PMID 33961781]; RIPPLY3 (BioGRID) [PMID 33961781]; RLF (IntAct/BioGRID/HPRD) [PMID 15174051].
ALB interacts with RNF123 (BioGRID) [PMID 29676528]; RNF181 (BioGRID) [PMID 26398855]; RNF208 (BioGRID) [PMID 31862882]; RNF8 (BioGRID) [PMID 35831895]; RPRD1A (BioGRID) [PMID 34921137]; RPS6KB2 (BioGRID) [PMID 25324306]; RPSA (HPRD) [PMID 16212417]; RYR1 (HPRD) [PMID 15174051]; RYR2 (IntAct/BioGRID/HPRD) [PMID 15174051]; S100A8 (BioGRID) [PMID 31536960]; SACS (IntAct/BioGRID/HPRD) [PMID 15174051]; SARAF (BioGRID) [PMID 33961781]; SCAF1 (IntAct/BioGRID/HPRD) [PMID 15174051]; SCGB1D1 (BioGRID) [PMID 33961781]; SCN5A (IntAct/BioGRID/HPRD) [PMID 15174051]; SEC23A (HPRD) [PMID 16212417]; SEC61B (HPRD) [PMID 15174051, 16212417]; SEMA6C (HPRD) [PMID 15174051]; SERPIND1 (HPRD) [PMID 15174051]; SERPING1 (IntAct/BioGRID/HPRD) [PMID 15174051]; SET (HPRD) [PMID 16212417]; SETX (IntAct/BioGRID/HPRD) [PMID 15174051]; SGO2 (IntAct/BioGRID/HPRD) [PMID 15174051]; SH3BP5 (IntAct/BioGRID/HPRD) [PMID 15174051]; SLA2 (IntAct/BioGRID/HPRD) [PMID 15174051].
ALB interacts with SLC16A11 (IntAct) [PMID 28666119]; SLC1A5 (IntAct/BioGRID/HPRD) [PMID 15174051]; SLC25A13 (IntAct/BioGRID/HPRD) [PMID 15174051]; SLC9A8 (IntAct/BioGRID/HPRD) [PMID 15174051]; SLX4 (IntAct) [PMID 19596235]; SMC1A (BioGRID) [PMID 31010829]; SMC3 (BioGRID) [PMID 31010829]; SNAI1 (BioGRID) [PMID 29331416]; SNIP1 (BioGRID) [PMID 35945219]; SNX27 (IntAct/BioGRID) [PMID 28514442, 33961781]; SOD1 (IntAct/BioGRID) [PMID 26496610]; SORBS3 (IntAct/BioGRID/HPRD) [PMID 15174051]; SPAST (IntAct/BioGRID/HPRD) [PMID 15174051]; SPATA31A7 (IntAct/BioGRID/HPRD) [PMID 15174051]; SPDL1 (BioGRID) [PMID 30258100]; SRGN (HPRD) [PMID 4062880]; SSBP1 (BioGRID) [PMID 19759019]; ST13 (IntAct/BioGRID/HPRD) [PMID 15174051]; STK4 (IntAct) [PMID 23386615]; STX17 (BioGRID) [PMID 33961781]; TET2 (BioGRID) [PMID 29735542]; TF (IntAct/HPRD) [PMID 15174051]; TFCP2 (BioGRID) [PMID 31501420]; TFG (HPRD) [PMID 16212417]; TFRC (IntAct) [PMID 23384347].
ALB interacts with TGM2 (HPRD) [PMID 16212417]; THRAP3 (IntAct/BioGRID/HPRD) [PMID 15174051]; TIAM1 (IntAct/BioGRID/HPRD) [PMID 15174051]; TIMM10 (BioGRID) [PMID 33961781]; TIMM13 (IntAct/BioGRID) [PMID 26496610]; TK1 (IntAct/BioGRID) [PMID 21900206]; TLN2 (IntAct/BioGRID/HPRD) [PMID 15174051]; TMEM115 (HPRD) [PMID 15174051]; TNFAIP8L1 (BioGRID) [PMID 35152003]; TRAPPC11 (IntAct/BioGRID/HPRD) [PMID 15174051]; TRIM23 (BioGRID) [PMID 35844135]; TRIM24 (BioGRID) [PMID 35803934]; TRIM26 (BioGRID) [PMID 33869196]; TRIM28 (HPRD) [PMID 16212417]; TRIM31 (BioGRID) [PMID 34650049]; TRIM37 (BioGRID) [PMID 32908313, 33194618]; TRIM6 (BioGRID) [PMID 31992359]; TRIM67 (BioGRID) [PMID 36215168]; TRIM69 (IntAct) [PMID 32814053]; TSC22D1 (IntAct/BioGRID/HPRD) [PMID 15174051]; TTN (IntAct/BioGRID/HPRD) [PMID 15174051]; TTPAL (IntAct/BioGRID/HPRD) [PMID 15174051]; TTR (IntAct/BioGRID/HPRD) [PMID 15174051]; UBE2O (BioGRID) [PMID 36273042]; UBE2U (BioGRID) [PMID 33961781].
ALB interacts with UBE3C (BioGRID) [PMID 30503554]; UCHL1 (BioGRID) [PMID 32120844]; UFL1 (BioGRID) [PMID 32807901]; UIMC1 (IntAct/BioGRID) [PMID 19615732]; UPF1 (HPRD) [PMID 15174051]; UPF3A (IntAct/BioGRID) [PMID 28514442, 33961781]; USP15 (BioGRID) [PMID 32671073]; USP37 (IntAct/BioGRID) [PMID 19615732]; USP7 (BioGRID) [PMID 36243803]; VCP (BioGRID) [PMID 35562734]; VIRMA (BioGRID) [PMID 29507755]; WEE2-AS1 (BioGRID) [PMID 36123327]; WFS1 (IntAct) [PMID 32814053]; WTAP (IntAct/BioGRID) [PMID 29507755]; XRCC5 (HPRD) [PMID 16212417]; YAP1 (BioGRID) [PMID 30472188, 31501420]; YWHAG (IntAct/BioGRID/HPRD) [PMID 15324660]; YWHAQ (BioGRID) [PMID 33961781]; ZNF232 (IntAct/BioGRID/HPRD) [PMID 15174051]; ZNF292 (IntAct/BioGRID/HPRD) [PMID 15174051]; ZNF558 (IntAct/BioGRID) [PMID 26186194, 28514442]; ZRANB1 (BioGRID) [PMID 33853758, 35944360]; ZUP1 (BioGRID) [PMID 29563501].